Recurrent aspiration pneumonia
Homo sapiens, Human Phenotype Ontology gene annotations

Increased susceptibility to aspiration pneumonia, defined as pneumonia due to breathing in foreign material, as manifested by a medical history of repeated episodes of aspiration pneumonia.

Identifier: HP:0002100
Synonyms: Recurrent pneumonia due to aspiration
Parent terms: is a Aspiration pneumonia

Genes with this phenotype in their diseases (34):
- ABCD3 (ATP binding cassette subfamily D member 3): Oculopharyngodistal myopathy (ORPHA:98897, frequent)
- ASAH1 (N-acylsphingosine amidohydrolase 1): Spinal muscular atrophy-progressive myoclonic epilepsy syndrome (ORPHA:2590, frequent)
- ATP6V0A1 (ATPase H+ transporting V0 subunit a1): neurodevelopmental disorder with epilepsy and brain atrophy (OMIM:619971, 1/2)
- CRLF1 (cytokine receptor like factor 1): Idiopathic achalasia (ORPHA:930, occasional)
- CSPP1 (centrosome and spindle pole associated protein 1): Joubert syndrome with Jeune asphyxiating thoracic dystrophy (ORPHA:397715, occasional)
- DOT1L (DOT1 like histone lysine methyltransferase): Nil-Deshwar neurodevelopmental syndrome (OMIM:621265, 2/2)
- EPM2A (EPM2A glucan phosphatase, laforin): Lafora disease (ORPHA:501, frequent)
- FBXO22 (F-box protein 22): Tayoun-Maawali syndrome (OMIM:621184, 2/15)
- GBA1 (glucosylceramidase beta 1): Gaucher disease type II (OMIM:230900, 1/2)
- GIPC1 (GIPC PDZ domain containing family member 1): Oculopharyngodistal myopathy (ORPHA:98897, frequent)
- HLA-DQA1 (major histocompatibility complex, class II, DQ alpha 1): Idiopathic achalasia (ORPHA:930, occasional)
- HLA-DQB1 (major histocompatibility complex, class II, DQ beta 1): Idiopathic achalasia (ORPHA:930, occasional)
- IGBP1 (immunoglobulin binding protein 1): corpus callosum, agenesis of, with impaired intellectual development, ocular coloboma, and micrognathia (OMIM:300472, 1/2)
- KAT6A (lysine acetyltransferase 6A): autosomal dominant intellectual disability-craniofacial anomalies-cardiac defects syndrome (OMIM:616268, 1/4)
- KDM6A (lysine demethylase 6A): Kabuki syndrome 1 (OMIM:147920)
- KIAA0586 (KIAA0586): Joubert syndrome with Jeune asphyxiating thoracic dystrophy (ORPHA:397715, occasional)
- KMT2D (lysine methyltransferase 2D): Kabuki syndrome 1 (OMIM:147920)
- KNSTRN (kinetochore localized astrin (SPAG5) binding protein): Combined immunodeficiency with facio-oculo-skeletal anomalies (ORPHA:221139, frequent)
- LONP1 (lon peptidase 1, mitochondrial): Pyruvate dehydrogenase E1-alpha deficiency (ORPHA:79243, occasional)
- LRP12 (LDL receptor related protein 12): Oculopharyngodistal myopathy (ORPHA:98897, frequent)
- MID1 (midline 1): Opitz GBBB syndrome (ORPHA:2745, occasional)
- NFIX (nuclear factor I X): Marshall-Smith syndrome (OMIM:602535, 1/2)
- NHLRC1 (NHL repeat containing E3 ubiquitin protein ligase 1): Lafora disease (ORPHA:501, frequent)
- NOS1 (nitric oxide synthase 1): Idiopathic achalasia (ORPHA:930, occasional)
- NOTCH2NLC (notch 2 N-terminal like C): Oculopharyngodistal myopathy (ORPHA:98897, frequent)
- NTRK1 (neurotrophic receptor tyrosine kinase 1): Hereditary sensory and autonomic neuropathy type 4 (ORPHA:642, occasional)
- NUTM2B-AS1 (NUTM2B antisense RNA 1): Oculopharyngodistal myopathy (ORPHA:98897, frequent)
- PDHA1 (pyruvate dehydrogenase E1 subunit alpha 1): Pyruvate dehydrogenase E1-alpha deficiency (ORPHA:79243, occasional)
- PIGN (phosphatidylinositol glycan anchor biosynthesis class N): Multiple congenital anomalies-hypotonia-seizures syndrome (ORPHA:280633, occasional)
- PIK3CD (phosphatidylinositol-4,5-bisphosphate 3-kinase catalytic subunit delta): Combined immunodeficiency with facio-oculo-skeletal anomalies (ORPHA:221139, frequent)
- RILPL1 (Rab interacting lysosomal protein like 1): Oculopharyngodistal myopathy (ORPHA:98897, frequent)
- SLC25A24 (solute carrier family 25 member 24): Fontaine progeroid syndrome (OMIM:612289)
- SP110 (SP110 nuclear body protein): Hepatic veno-occlusive disease-immunodeficiency syndrome (ORPHA:79124, occasional)
- TBC1D32 (TBC1 domain family member 32): orofaciodigital syndrome IX (OMIM:258865)
